# regulation of synapse maturation

Organism: Homo sapiens
Source: Harmonizome dataset GO Biological Process Annotations 2023
Set type: biological process
Association: gene-biological process associations from curated gene annotations
Measurement: association by literature curation

Any process that modulates the extent of synapse maturation, the process that organizes a synapse so that it attains its fully functional state. (Gene Ontology, GO_0090128)

Genes (11):
ADGRL1, ANAPC2, ARHGEF15, CAMK2B, CDC20, DAB2IP, NEURL1, NEUROD2, NRXN1, RELN, YWHAZ

Link: http://amigo.geneontology.org/amigo/term/GO_0090128
